# 15386437-table3

Organism: Homo sapiens
Source: Harmonizome dataset GeneSigDB Published Gene Signatures
Set type: PubMedID
Association: gene-PubMedID associations by PubMedID of publication reporting gene signature
Measurement: association by data aggregation

Genes (25):
EIF1, COX17, CDKN3, PLAUR, CDC42EP3, CDR2, SNX14, POLR2C, SSR3, RXYLT1, DYNLL1, NLGN2, CTNNA1, MRPL35, MALSU1, AHCYL1, NUTF2, ZNF845, REN, MLF2, RHOG, NDUFB4, EBPL, JUN, LSM3

Study: PMID:15386437
Link: http://genesigdb.org/genesigdb/signaturedetail.jsp?signatureId=15386437-table3
